Phenotype: increased level of phosphate starvation gene mRNA during vegetative growth
Species: Schizosaccharomyces pombe
Database: PomBase single-locus phenotype annotations
Description: A cell phenotype observed in the vegetative growth phase of the life cycle in which the amount of one or more RNAs that are normally expressed during phosphate starvation measured in a cell is higher than normal (i.e. higher than observed in wild-type cells during vegetative growth).
Identifier: FYPO:0007407
Synonyms: increased level of cellular response to phosphate starvation gene mRNA during vegetative growth; increased level of phosphate starvation gene RNA during vegetative growth; increased level of phosphate starvation gene transcripts during vegetative growth
Parent terms: is a increased RNA level during vegetative growth

Genes whose perturbation gives this phenotype (4):
- seb1 (poly(A)site selection protein Seb1): seb1-G476S (amino_acid_mutation, Not assayed or wild type, cell growth assay) PMID:34389684
- nc-tgp1 (ncRNA): nc-tgp1-5seb1-bs (nucleotide_insertion_and_mutation, Knockdown, quantitative PCR) PMID:32499400
- rpb1 (DNA-directed RNA polymerase II subunit Rpb1): rpb1-N494D (amino_acid_mutation, Not assayed or wild type, quantitative PCR) PMID:32499400
- ncRNA.1343 (ncRNA): ncRNA-1343delta (deletion, cell growth assay) PMID:25428589
